Organism: Homo sapiens
Source: Harmonizome dataset GAD High Level Gene-Disease Associations
Set type: disease
Association: gene-disease associations curated from genetic association studies
Measurement: genetic association by data aggregation from genome-wide association and other genetic association studies

Genes (1104):
MTHFR, MTRR, MTR, CYP21A2, IMMP2L, TGFA, IRF6, MYCN, FMR1, CBS, SLC19A1, GHR, MECP2, USH2A, MSX1, HMGA2, MTHFD1, PTPN11, TGFB3, FOXE1, RFC1, TCN2, EFEMP1, ESR1, FGF18,
GSTM1, LRRTM1, AR, INSL3, FBN1, NECTIN1, IGF1, GABRB3, HHIP, PLAG1, RET, GSTT1, ADGRG6, BHMT, NAT1, PAX9, COL4A6, SRD5A2, TYMS, RARA, DMD, APOE, SHMT1, ASCL2, BMP2,
CHD7, TPBG, CDK6, BCL3, NAT2, LRRN3, NOG, GNA12, PRKG2, BMP4, HMGA1, DHFR, CYFIP2, PDGFRA, TSC1, TSC2, SLC2A13, FGFR1, CLPTM1, TBX22, JAZF1, SLC45A2, CFTR, DHCR7, TBX10,
PLG, CDH22, LHX8, OCA2, SKI, CYP1A1, SYNE1, STK11, ITGBL1, NSD1, IHH, NOS3, SH3GL3, BHMT2, ATP8B1, CPSF2, FGFR3, EPHX1, UST, RXFP2, JAG2, PVT1, LTBP1, MSX2, MC1R,
SOCS2, GDF5, SPRY2, CAPN3, WNT10A, TYR, NLGN1, CRADD, HERC2, CDH13, AHCY, PAPPA, FGF10, GSTP1, BRAF, NPR3, MAP3K3, FOLH1, BMP6, TGFBR2, TGFBR1, MYOM1, FOLR2, KCNJ2, ATXN3,
QKI, PON1, NPPC, FOLR1, COL4A5, PTPRU, COL1A1, SUPT3H, LEF1, RUNX2, TBX3, TBX4, SLC12A6, GLI2, TRIP11, WNT9B, SATB2, ZIC2, TCOF1, PHOX2B, PTCH1, HOXA10, FUBP3, NPY2R, WNT3,
MRPS35P1, COL27A1, SOS1, RYK, HACE1, TBX2, COMT, TNP1, JAK2, ELP1, MAT2A, MAT2B, KLHL1, SYN3, EDN1, IGFBP3, ATP5F1A, CITED2, NEK6, ACE, CYP19A1, SHOX, CYP21A1P, H3C6, PCYT1A,
TIMP2, GH1, MMP3, SHMT2, ANXA1, GRIP1, TCN1, WNT5A, DEFB129, PITX1, ADAMTS17, EYA1, NR2F2, TP53, EMCN, COL2A1, ABCA4, BDNF, ETV6, RNF135, HIPK3, NUDT12, WSB1, RPS6KA5, GBA1,
FGFR2, FBLN5, TGFB1, ADH1C, TCL1A, CSMD1, PAX3, NCOR2, GJB2, WT1, VDR, NF1, NECTIN2, SCMH1, DMGDH, EGFR, ADAMTS9, CDH1, SLC6A4, SOX9, AGTR2, ABCC6, DOT1L, FRAS1, NKX2-5,
IRF4, CRLF3, GHSR, LRP1B, GAS7, ESR2, TBX5, GLI3, MYO18B, SDR16C5, GATA4, MYH9, GIPC2, ITGA5, HOXA11, BTG2, SORBS1, WNT6, WNT4, LMX1B, ADAM17, XRCC1, XRCC3, RIPK3, CRABP1,
GPC5, NMI, MOS, H1-3, GNMT, HAND2, PENK, LYN, NR5A1, DLX3, PDGFC, TP63, PPIF, FGF1, CRYBA2, ITGB3, MAT1A, EXT1, MAPT, TBX1, PRDM9, NFKB1, CYP26B1, COMP, NUP153,
STAT5B, WNT7A, WNT7B, RPS20, ERCC2, GART, KRAS, ITM2A, IGFALS, ACVR1, EMX2, KLF6, CYP1A2, AHR, CXCR4, MTHFD2, RAD51B, TNF, SV2A, GABRB1, SLC13A3, RAB40C, MYO3B, SMAD3, LDLR,
NANS, NPPA, COIL, TFAP2A, EDNRB, MRPL42, COL11A1, COL11A2, TCF21, PRKG1, FZD7, CDH2, ZNF212, DLG2, SHTN1, ASIP, F13A1, MMP2, FGF12, XYLT1, BCAS3, PTBP2, EVC, SVIL, GABRG2,
PDE10A, TTF2, HOXD12, HOXD13, HOXD10, MMP13, POLG, HOXD11, POPDC3, NRG1, AXIN2, ADAMTS10, DEF6, GRM7, HOXB1, TSHR, MAP3K7, FGF9, FGF2, DGKH, DGKE, VEGFA, PMCH, EPHB3, TENM4,
GAD1, FTSJ1, FBN2, ITIH5, MAP2K2, MAP2K1, MYO1F, BCR, CHDH, CYP26A1, TPCN2, MMP24, WNT8A, TCP11, MTHFS, F2, DLX4, FTCD, ATF7, CYP1B1, IRS1, UBE2N, PDE3A, ARSL, TGFB2,
SLC23A3, LBH, SNX3, GABRA1, RAF1, APEX1, FOLR3, HSD3B2, MEF2C, PAX6, PAX8, OGG1, CCL2, KRT20, HYAL1, ASPM, WNT3A, HOMER1, TRIM14, POPDC1, CYP2E1, ADA, PPARD, AFF2, PEMT,
SPOCK3, NR3C1, TGFBR3, SOX5, SLC2A4RG, ELF5, SERPINH1, GJA1, SRY, PALM2AKAP2, UCP2, PTEN, LIPC, RBBP8, PEX1, PEX2, WNT11, CTH, CD44, PAK1, COL6A3, ZIC3, PRKCQ, PPIL6, DPP10,
PLEKHA1, EGF, BARX1, CYYR1, CDKL5, GATA1, F5, SH3BP4, PROC, SLC1A3, STX18, ALX4, MRTFA, STAT3, ZNF76, ITGA2, PTCH2, CALM1, DLGAP2, ALPP, FOXN1, SNAP91, SUGCT, ST7, LIF,
RPL12, SMPD1, SMPD2, UNC5C, ALOX12B, WNT2, DKK1, UFD1, SHANK3, PCSK5, SAMSN1, LAMB1, GJB6, ADSL, CDC42EP3, ADCY3, OSR1, BCL2, HFE, HLA-B, WWOX, ACTN1, ABLIM1, DAOA, FOXF2,
MMAA, ADAP2, NOTCH1, NOTCH3, MARK4, POMT1, STOM, NSD2, RFC2, CYP2D6, CSF1R, ATXN8OS, PAH, DCN, THRB, FLRT3, FLRT2, RGS6, LHX3, SLC38A6, FBN3, FANCC, FANCA, HOXA7, HOXA5,
HOXA2, HOXA1, IGLL1, HOXA9, LYZ, DLX5, DLX6, DLX1, DLX2, VAV1, NR6A1, USP10, VWF, GSTA4, TXN2, HTR1D, SCNN1A, AMT, COL9A1, TH, CYP3A5, NECTIN3, SLC17A8, KCMF1, FGA,
MAOA, TAAR6, SCN9A, ABCB1, STIM2, TEAD1, CAMLG, SERPINI1, HLA-DQA1, CHRNA4, CHRNA7, LINC00310, ARFRP1, MUC7, SPRED1, SPRED2, IGF2, TEX15, NPY1R, EGR3, PTDSS1, SFRP5, COL1A2, NBN, FZD10,
DSP, CNGB3, AUH, DOCK2, PPP1R14C, PVR, KISS1, CDK20, IL13, LTA4H, ISL1, AKR1B1, SORCS2, ALMS1, ALOXE3, CCDC180, CRHR1, DRD4, TMEFF1, HSD17B3, ERCC4, APOC2, CDH10, PCMT1, CPA6,
NPHS1, ARG1, SC5D, MTIF3, HOXD8, HOXD9, HOXD4, HOXD1, HOXD3, FBP2, FBP1, APAF1, KIF21A, REST, POU1F1, RARB, SCML4, SALL4, SALL1, SALL3, SALL2, CYP2A6, DLL1, DLL3, S100A11,
CACNA2D1, TNXB, BSCL2, ARNT2, COPS7B, HDAC4, ATIC, HDAC11, RARG, ANKRD6, EDN3, VANGL1, SMAD2, APP, CDC5L, SRRM1, DAZ1, SULF1, EPCIP, FDCSP, MATN1, MATN3, FOXH1, INSR, CRABP2,
FOXP2, VAX2, APOB, APBA2, RAI1, NDFIP2, HP, EVC2, ZHX2, HS3ST5, HTR2C, DOC2A, KRT14, KRT18, GRIA3, SMYD3, ACVR2B, OMG, HSF2, ROR2, ROR1, FRS2, PTPN3, PRNP, GMDS,
BPIFA3, HEMGN, BAG6, IL1RAP, FZD1, FZD2, FZD4, FZD8, MME, MMD, SH2D3C, TULP3, ABCA13, SP100, TIMP3, DDX1, SCN3B, IPO5, PAFAH1B1, GH2, MT1F, MT1A, MMP9, MMP1, KCNJ12,
TNFRSF10B, CYP20A1, ITPK1, MMUT, ASL, CETP, TRPM3, BCAS1, CD83, LIMK1, FHIT, SPTLC1, IL10RA, PTPN9, NNMT, SDHB, IFNK, GABRG3, GABRG1, TGM1, TGM3, TGM4, RAB28, PPP1R3B, CASK,
CASR, GCN1, BICRAL, MMP14, KCNK17, AHSG, GNB3, ADGRV1, ZNF407, FLNB, EPS15, LPL, CRELD1, PSEN1, ICAM1, IRX1, APOA5, APOA1, GIT1, GHRH, OPHN1, SLIT3, PITX2, AXIN1, GALT,
ALDH1A1, ALDH1A2, MAFB, RASGRF2, PABPN1, HOXB2, HOXB6, TPH1, TWIST1, MICA, SNAI2, SNAI1, ENG, SET, FGF8, FGF7, FGF5, FGF4, SDC2, ANK1, CPAP, NR4A3, CDK5R1, EPHB2, RYR2,
FAM9C, GAD2, SLC22A4, HIC1, RXRG, ABCA1, RNF39, MYL2, MYL1, MYLK, ATP5MC2, GYS1, ETV5, SP8, PIPOX, MTCL1, NRXN3, NRXN2, NRXN1, RAC1, VCL, PBX3, PBX1, CLCN5, DNAJA4,
MYO1D, PTGS1, SMAD4, BMP7, BMP5, BMP3, CAP2, TTC8, PRDM16, PRDM15, GRPEL1, QRSL1, ADH5, ADH4, DIO2, CDK10, CDK17, MMP25, HLA-DRB1, FN1, COLQ, PTK2, GNAZ, FST, IDUA,
CDKN1C, FERD3L, SHH, ZNF341, SMURF1, KYNU, STC2, NEB, DTNB, MCOLN1, CHL1, CRIPT, CPSF6, MCC, C14orf39, CUBN, RPS6KA3, SPP1, NQO1, STRADA, BET1, TUB, FSCN1, PRODH, MKI67,
PCDH9, ATF3, STK3, SLC2A12, FGFR4, CXCL6, TNFAIP6, FBLN1, ZNF189, CRYL1, MID1, FLI1, MFAP4, MFAP2, CCT2, CCT3, ASPA, CTNNB1, TSEN15, GABRA5, GABRA4, GABRA2, DOCK3, GRIA1, EP300,
NPY5R, MED12, ADH1B, ADH1A, ESRRB, TNC, RAB3A, PML, MSC, GDNF, FKTN, KREMEN1, SULT1A1, DPYD, TYRP1, NUDT3, RPLP1, ARHGAP35, CACNA1B, HIF1A, PAX7, PAX1, KCNJ1, PEX10, GHRL,
CRMP1, GSTM3, DUSP10, CSH1, OSR2, SBNO1, ATXN1, TRPC6, TRPC4, SPRY4, TBX15, NOD2, RWDD1, TERC, CASP6, CASP3, CASP8, CASP9, AKT1, KRT23, SERPINE1, TNNT3, ZDHHC7, RYBP, PKP1,
NAXE, ISG20, UGT1A7, CD164, ADRB2, NXPH2, PRICKLE1, IL22RA1, ADK, AKR1C3, SPAM1, IKBKE, KITLG, VANGL2, EPAS1, ADCK2, ZNF202, IDH1, DUX4, NPPB, SLC26A2, PPP3R2, TP73, JAG1, ADAMTS3,
ARHGEF1, CDH7, ESRRG, FGD1, SLC6A3, SLC6A2, SLC6A8, PLEK, TNFRSF13B, TRPS1, NR3C2, PDE6D, ALK, SOX1, CYP11B1, INHBA, INHBB, AGTR1, GOLGA1, ENPP2, PTMA, RAD23B, SLC33A1, CFL1, AIP,
COL4A4, COL4A3, SIX6, SIX2, SIX3, LHCGR, MTRF1L, EIF2AK3, LORICRIN, PIGF, NTRK2, CMKLR2, CDK5RAP2, CDK5RAP1, ATR, ARHGDIG, TBX21, ERBB2, ERBB4, DPF3, DNMT3A, DDX46, NARS1, IL1RAPL1, MTNR1A,
PEX7, POMC, PTPRD, DMPK, TLE4, LTBP2, MLPH, SLC25A13, MAGEB1, ZBTB16, LCAT, BID, ACMSD, DHCR24, CRLF1, TNFRSF1A, CCR6, BBS7, PIK3C3, POMZP3, FYN, CKM, OR51B4, MEOX1, MAPKAP1,
TRHDE, SIN3A, SUMO4, CYP3A7, CYP3A4, ZIC1, ACP1, CACNA1S, HLA-DRA, PRKCA, PRKCG, PRKCZ, TLR1, TLR7, TLR4, MYH14, RSPH14, GHRHR, ARNT, FKRP, C1QTNF3, MRPL57P1, ADGRB3, SLC12A5, GABARAPL1,
DVL1, CCR1, CASP10, GSC, IDE, TACR1, BARX2, SASH1, CS, CASKIN1, IGF1R, ARHGAP10, GDF1, SLC35A5, MPDZ, POP1, LTA, HNF1A, CNTN4, CNTN5, TUBA4A, BMPR2, PRDM6, TBC1D2, GATA6,
INSIG2, LAMA1, LAMA4, CARM1, CFC1, SERPINA1, TSPAN7, TTR, FOXC2, CYLC2, BLM, ADRB3, ACSL4, TRIM39, NEDD4, TMPRSS2, CHUK, RGMA, LPIN1, SLC1A2, CREBBP, SF3B4, ADD1, DPP9, BMP10,
KCNQ3, KCNQ1, SIM1, SPRY3, SPRY1, MYH2, MYH3, MYH1, MYH8, ALX3, SYNGAP1, PRRC2A, AANAT, ARVCF, KIF13A, HPS1, HPS3, TNFRSF11A, MYO5A, PDE4D, BMPR1A, BMPR1B, MT4, ARX, MEGF10,
NFIC, NFIA, SELE, SLC7A11

Set: developmental
